Transcription factor: ZNF705E (zinc finger protein 705E, pseudogene)
Species: Homo sapiens
Database: ChEA3 tissue library, brain
Content: genes co-expressed with the factor in samples of this tissue

Co-expressed genes (300):
CCDC182, CA15P1, ZNF705D, ZNF705A, ZNF705B, TMEM256P1, RP11-68I18.2, OR1P1, ENPP7P3, OR56A4, AC097523.3, MTND5P22, DDX11L8, RP11-713C19.2, ZP3RP, NATP, FAM25A, OR3A3, UGT2A3, LGALS9DP, RP11-351O2.2, IFITM4P, KRT73, ST3GAL1P1, CTD-2547E10.6,
RP11-192I24.1, ZNF705G, C3orf85, RP11-403I13.4, SAA2-SAA4, RP11-506K19.1, AC074121.4, OR52B6, UGT2B17, AF011889.5, OOSP1, RP5-944M2.4, RP11-644F5.12, RP11-382B18.5, DUXAP8, RP11-403I13.9, RP11-215A19.2, RP11-58A17.3, RP11-588H23.5, SNX18P26, PABPC1P6, IGHG4, TRPC5OS, AC055876.1, AC213203.1,
RP1-73A14.1, XXBAC-BPG181B23.6, RP11-100G15.10, RBMS2P1, RP11-511P7.4, AC027682.1, AC007389.1, OR6E1P, RP11-227D13.2, RP11-672F9.1, TSSK1B, RPSAP35, IGHG2, RP11-788A1.1, MBL3P, LA16C-60H5.7, C11orf97, RP11-368M16.7, RP11-69H7.2, RNASE2, NLRP3P1, PIK3R6, RP11-369J21.13, RP11-885B4.2, CTD-2285G11.1,
BMS1P7, CEACAM20, RP11-690I21.3, RP11-20P5.2, RP11-495P10.10, SCAMP1, CD48, RP11-32B5.2, RP11-496I2.5, PTGES3P5, MTND6P16, RP11-241M13.2, OR10K1, SAMD15, RP3-465N24.5, ALPI, CCDC179, CDX1, RP11-249L12.1, RTP3, TP53TG3, ZBTB45P1, TP53TG3D, PPIAP30, YTHDF3,
DEFB109B, GLUD1P6, CLDN34, SYT14P1, RP11-392E22.5, GJB4, OR5BT1P, IGKJ2, RPL23P4, AC018755.18, MMP12, CTD-2552B11.3, RNASE3, RP11-303G3.6, GRIFIN, CYP26C1, OR5BK1P, RP1-172N19.1, SPINK7, ABCB1, SALL4P2, RP11-268I9.4, ACSM4, SNAPC5P1, CD177P1,
IGLC1, GS1-259H13.13, SRD5A2, OR1AA1P, KRTAP10-2, RP11-131M6.1, NIP7P2, AC104389.31, ASCL5, ADAM6, CRNN, RP11-1223D19.2, AL590763.16, RP11-402P6.9, PVALEF, KRT6C, ACSM5P1, CIB3, SNX29P2, RP11-106M3.2, AC093724.2, VENTXP7, TATDN2P3, CICP7, OR5AH1P,
GPR79P, RP5-979D14.1, RP11-343C2.9, RP11-163O19.11, KRT13, RP11-498M14.2, REG3A, AC005041.11, CTD-2033A16.2, RP11-84A14.6, DMBT1, RP11-665E10.5, RP11-486O13.5, KRTAP5-2, RP11-605P22.1, GS1-600G8.4, OR2C3, TSPY8, AC023908.1, PDZK1P1, RP11-175I6.1, DEFB109A, KRT4, PFN1P3, GUCY2C,
RP11-673D15.7, AL008723.1, BP-2171C21.2, GOLGA8M, LILRA3, DEFB109D, FMO5, OR4K11P, SLC25A24P1, ZNF736P7Y, RP11-336N8.1, RP11-402G3.3, CSPG4P10, AC129778.2, PRSS2, TMEM139, RP11-402P6.13, DEFB131A, RP11-508N22.9, AC074290.1, NBEAP3, RP11-403F21.4, RP11-100G15.12, TNP1, RPL23AP1,
RP11-86K22.1, RP11-23J9.6, MRPL42P4, RP11-955H22.2, OR2W1, RP4-809F18.1, AP005242.1, RP11-402G3.5, ANTXRLP1, IRF5P1, CPA5, RP11-125A15.3, FAM91A3P, AC018634.9, C11orf98P1, AC005300.5, FMO2, KHDRBS2, RP11-513O17.1, UOX, SLC6A21P, RP13-93L13.1, FER1L5, AC138028.1, AC090960.1,
RP11-403P17.5, TSKS, RP11-453N3.1, RP11-141C7.5, SP140, OR1D3P, PFN1P4, VPS11, RNF186, TAF9BP1, TRGV1, FERD3L, ATF7, FER1L6, PRTG, AC004381.8, RP11-481L19.3, RP11-206L10.8, ZNF876P, SLC43A3, AC010642.2, AL365273.1, CH17-478G19.2, STRIP1, ZNF175,
SERGEF, AHCYP8, RP11-123K3.4, INHCAP, RP11-180P8.4, RP11-903H12.5, LY6D, PPP1R2, RP11-73B2.6, RP11-15B24.3, PSPHP1, BARD1, SPDYE18, DEFA11P, MST1P2, TPTE2P4, BEND3P3, ANKRD62P1, UBE2Q2P16, TRIM26BP, XXBAC-BPG32J3.20, KATNBL1P3, RPL31P41, PDPK2P, RP11-565J7.1,
CCNJP2, BMS1P21, RP11-23J9.7, PARP4P3, RPSAP41, RP11-1E11.1, DPYS, CTC-490E21.13, TRAV13-2, KRT8P21, CRB3P1, MRPL35P1, RP11-301M17.1, RP11-108M9.5, TRA2A, AC007325.1, MGAM2, RP11-731C17.1, OR1AB1P, AC010547.9, TMEM238L, RP11-50E11.2, RP11-157D18.2, CYP4A26P, RP5-1142J19.2
